BMP Signalling and Regulation(Homo sapiens)
Homo sapiens, Harmonizome dataset WikiPathways Pathways

Link: http://www.wikipathways.org/instance/WP1425_r74390
Set type: pathway

Genes (12):
- BMP2 (bone morphogenetic protein 2)
- BMPR1A (bone morphogenetic protein receptor type 1A)
- BMPR1B (bone morphogenetic protein receptor type 1B)
- BMPR2 (bone morphogenetic protein receptor type 2)
- NOG (noggin)
- RUNX2 (RUNX family transcription factor 2)
- SMAD1 (SMAD family member 1)
- SMAD4 (SMAD family member 4)
- SMAD6 (SMAD family member 6)
- SMURF1 (SMAD specific E3 ubiquitin protein ligase 1)
- TOB1 (transducer of ERBB2, 1)
- TOB2 (transducer of ERBB2, 2)
